GO term: telomere maintenance via recombination
Species: Mus musculus
Database: Gene Ontology annotations
Description: Any recombinational process that contributes to the maintenance of proper telomeric length.
Identifier: GO:0000722
Parent terms: is a telomere maintenance; is a mitotic recombination
Child terms with annotated genes: telomeric DNA-containing double minutes formation (2)
Aspect: biological process
Evidence codes: IBA biological aspect of ancestor; IEA electronic annotation; IGI genetic interaction; ISO sequence orthology; ISS sequence or structural similarity; NAS non-traceable author statement

Genes annotated directly (11):
- Nsmce2 (NSE2/MMS21 homolog, SMC5-SMC6 complex SUMO ligase): involved in, ISS; IEA; ISO
- Rad51d (RAD51 paralog D): involved in, ISS; IEA; ISO
- Smc6 (structural maintenance of chromosomes 6): involved in, ISS; IEA; ISO
- Tert (telomerase reverse transcriptase): involved in, NAS PMID:20351177
- Rad50 (RAD50 double strand break repair protein): involved in, IBA
- Smc5 (structural maintenance of chromosomes 5): involved in, ISS; ISO
- Tep1 (telomerase associated protein 1): involved in, IBA; IEA; ISO
- Rad51 (RAD51 recombinase): involved in, IGI with Trp53 (causally upstream of telomere capping) PMID:21076401
- Brca2 (breast cancer 2, early onset): involved in, IGI with UniProtKB:Q13207 (causally upstream of telomere capping) PMID:21076401
- Rad51c (RAD51 paralog C): involved in, IGI with Trp53 (causally upstream of telomere capping) PMID:21076401
- Xrcc3 (X-ray repair complementing 3): involved in, IBA; IEA; ISO

Complexes and other annotated entities (1):
- Telomerase catalytic core complex: involved in, NAS PMID:20351177

Further genes annotated to more specific terms (2):
Ercc4 Ercc1
